GO term: ethylene receptor activity
Species: Arabidopsis thaliana
Database: Gene Ontology annotations
Description: Combining with ethylene and transmitting the signal in the cell to initiate a change in cell activity.
Identifier: GO:0038199
Synonyms: C2H4 receptor activity
Parent terms: is a signaling receptor activity
Aspect: molecular function
Evidence codes: IBA biological aspect of ancestor; IEA electronic annotation; IMP mutant phenotype

Genes annotated directly (5):
- EIN4 (Signal transduction histidine kinase, hybrid-type, ethylene sensor): enables, IEA; IBA
- ERS1 (ethylene response sensor 1): enables, IBA
- ERS2 (ethylene response sensor 2): enables, IBA
- ETR1 (Signal transduction histidine kinase, hybrid-type, ethylene sensor): enables, IMP PMID:15466228; IEA; IBA
- ETR2 (Signal transduction histidine kinase, hybrid-type, ethylene sensor): enables, IEA; IBA
